Structure: vitellarium
Species: Drosophila melanogaster
Database: Alliance of Genome Resources curated wild-type expression
Description: Ovariole excluding the germarium.
Identifier: FBbt:00004900
Parent terms: is a female-specific anatomical entity; is a multicellular structure; part of ovariole

Genes expressed here (1):
- Mucin-D: (oogenesis stage S9, immunohistochemistry) PMID:10633855; (oogenesis stage S5, immunohistochemistry) PMID:10633855; 7 more
